GO term: regulation of megakaryocyte differentiation
Species: Rattus norvegicus
Database: Gene Ontology annotations
Description: Any process that modulates the frequency, rate or extent of megakaryocyte differentiation.
Identifier: GO:0045652
Parent terms: is a regulation of myeloid cell differentiation
Regulates: regulates megakaryocyte differentiation
Child terms with annotated genes: negative regulation of megakaryocyte differentiation (10); positive regulation of megakaryocyte differentiation (13)
Aspect: biological process
Evidence codes: ISO sequence orthology; ISS sequence or structural similarity

Genes annotated directly (7):
- Cnot4 (CCR4-NOT transcription complex, subunit 4): involved in, ISO
- Eif6 (eukaryotic translation initiation factor 6): involved in, ISS; ISO
- Mef2c (myocyte enhancer factor 2C): involved in, ISS; ISO
- Prmt1 (protein arginine methyltransferase 1): involved in, ISS; ISO
- Rbm15 (RNA binding motif protein 15): involved in, ISO
- Lox (lysyl oxidase): acts upstream of or within, ISO
- L3mbtl1 (L3MBTL histone methyl-lysine binding protein 1): involved in, ISO

Further genes annotated to more specific terms (22):
- Cib1 (calcium and integrin binding 1)
- Faxdc2 (fatty acid hydroxylase domain containing 2)
- Gabpa (GA binding protein transcription factor subunit alpha)
- Gata2 (GATA binding protein 2)
- H4c1 (H4 clustered histone 1)
- H4c14 (H4 clustered histone 14)
- H4c8 (H4 clustered histone 8)
- H4cl1 (histone H4C like 1)
- Hist1h2ao (histone cluster 1, H2ao)
- Hmgb2 (high mobility group box 2)
- Hmgb2l1 (high mobility group box 2-like 1)
- Hmgb2l2 (high mobility group box 2 like 2)
- Kdm1a (lysine demethylase 1A)
- Mturn (maturin, neural progenitor differentiation regulator homolog)
- Myb (MYB proto-oncogene, transcription factor)
- Pf4 (platelet factor 4)
- Pithd1 (PITH domain containing 1)
- Rab7b (Rab7b, member RAS oncogene family)
- Rcor1 (REST corepressor 1)
- Scin (scinderin)
- Tesc (tescalcin)
- Thpol1 (thrombopoietin like 1)
